Organism: Homo sapiens
Source: Harmonizome dataset COSMIC Cell Line Gene Mutation Profiles
Set type: cell line
Association: gene-cell line associations by mutation of gene in cell line
Measurement: gene mutation by data aggregation

Genes (224):
NPLOC4, NBPF3, KIAA1671, PRMT1, ZRSR2P1, FZD9, CHGB, CAMTA1, FAM43A, AHNAK, PRKCA, CPA5, MYH13, CROCC, SYNGAP1, ACTBL2, YTHDF1, ADAM33, PLCB4, ZNF229, KIAA1549, NOX5, GOLGA6D, CREB3L3, EFCAB6,
WNK3, EPCAM, CCDC39, FOXRED1, PCDHB14, ROR2, SPATA31A1, RBPMS2, HMGXB3, ZNF583, NSD1, TRAPPC4, IGFLR1, ALMS1, ARID1B, CHST4, FRMD4A, MORN1, E2F4, CAPN6, GBX2, GDF15, GALNT9, XIRP2, DNAH5,
OR7G1, TJP3, COL11A2, TRIM47, TAS1R2, MAPK1IP1L, EME1, TOR1AIP2, SERPINB11, NPHS2, NOTUM, ZNF33A, ADGRF3, BBS9, UGT3A2, LMBR1L, FAM151A, FUBP1, BCAP31, SYDE1, ZNF541, TRRAP, USF3, CACNA1D, P2RY1,
HRNR, BCL9, TCF19, TAF6, PREX1, PPP1R13L, TRIM31, TBL1Y, LMO7, MTERF3, SMG1, ZNF705G, HELZ, SYN2, SORBS1, CMAHP, YEATS4, SCNN1D, CAMKK1, DRC7, IARS2, ZNF582, MATCAP1, OR2T33, XYLB,
MKKS, PMS2, ARSJ, TBC1D23, DCHS1, LAMA5, MAN2A2, HDAC7, HMCN1, FSHB, OR4M2, ACBD4, RAPGEF4, FBXW10, CACNA1C, NCAM1, TRPM3, PSG8, XKR5, PLCH2, ZKSCAN2, FAM90A20, FAT3, SNPH, ZP2,
COQ9, SPEN, KIAA0319L, EZR, FLG, CELF4, KIR2DL3, NTN3, FIGN, SLC6A6, TRIOBP, PLCB3, ARID3B, ANOS1, CD5, ERRFI1, PRR5, LPAR1, MTHFD1L, CSF2RB, NYNRIN, CEMIP2, MME, TNNT3, ZNF670,
SLC16A12, ZFC3H1, MTREX, PCDHB10, MUC4, GNPTAB, GSTT1, ACVR1B, SCN7A, ANKRD36, TOX4, MAN2A1, KMT2C, CSRNP3, EPHB6, ZSCAN5C, CDON, ZFHX3, PLEKHG3, ABR, KCNN1, ABCA9, ZNF451, ADAM32, FAM117A,
CCNY, A1BG, LDLRAD3, KRTAP1-3, HTATSF1, FAM3A, FCRL2, TLL1, ABCC1, WDR81, GPR39, ROBO2, PSMD1, SF3B4, PLXNB2, NEK11, DNAH2, IFNB1, CIT, MECP2, SLCO4A1, POLR2B, SPATS2, COL2A1, COL6A5,
CYP4F3, RLBP1, PRDM4, PASK, CSF1, ALLC, CDH23, KALRN, PTPRT, AARS2, ZMYND12, PCDHA11, LRRK2, CCNL1, SPG11, TCF3, HRH3, SCN8A, RP1, THUMPD2, DMD, CHRM3, PTPRB, PLEC

Gene list: MO-T
